Organism: Mus musculus
Source: TFLink, small-scale evidence

Targets (2):
- Igh (immunoglobulin heavy chain complex): inferred by curator [TRRUST]; PMID 21955986, 29087512; inferred by curator [TRRUST]; PMID 21955986, 29087512
- Igh-VJ558 (immunoglobulin heavy chain (J558 family)): inferred by curator [TRRUST]; PMID 21955986, 29087512

Transcription factor: Arid3b (AT-rich interaction domain 3B)
